Organism: Homo sapiens
Source: MSigDB 2026.2.Hs, GO biological process

Members (13):
- SMAD2 (SMAD family member 2)
- SHH (sonic hedgehog signaling molecule)
- DAND5 (DAN domain BMP antagonist family member 5)
- TBX20 (T-box transcription factor 20)
- FOXH1 (forkhead box H1)
- NOMO1 (NODAL modulator 1)
- SMO (smoothened, frizzled class receptor)
- CITED2 (Cbp/p300 interacting transactivator with ED-rich tail 2)
- MESP1 (mesoderm posterior bHLH transcription factor 1)
- NOMO3 (NODAL modulator 3)
- NCLN (nicalin)
- TAF10 (TATA-box binding protein associated factor 10)
- NODAL (nodal growth differentiation factor)

Gene list: GOBP_LATERAL_MESODERM_DEVELOPMENT
lateral mesoderm development
Exact source: GO:0048368
